Organism: Homo sapiens
Source: Enrichr library Rummagene signatures
Set type: gene sets mined from supplementary tables of open-access papers
Resource: https://rummagene.com/

Labelled up (1875):
ZDHHC11B GTPBP6 MUC3B BRMS1 CTSB ZNF444 MRPL55 TMEM161A TBCB THBD LYPD3 USE1 WDTC1 ARFGAP2 GGT3P JUP SLC2A1 ATP5MC1 LENG1 ATP6AP1 TM7SF2 ADCY5 ZNF358 CD99L2 MYO18A
SHKBP1 ASIC4 SPATC1L TRIM62 SDC1 NOL3 EIPR1 SCAP ADGRE2 COX6A1 TNFRSF12A NOC4L MRPL27 SLC39A1 SIN3B GMPPB DNPH1 ELF3 CEBPB TSPAN14 SLC4A3 NDUFB7 FSTL3 BCAS3 KRT81
ANAPC11 VGF ADPRHL1 ORAI3 IRX4 LYPLA2 METRN ZBTB17 NOCT GMPR CLPTM1 MAPKAPK3 DEAF1 PDLIM2 OSR2 DNASE1L2 POLR2J3 TMEM184A MC1R SLC35A2 ENTPD6 AKR1A1 VEGFB ANAPC2 ABT1
RDH16 TRAPPC1 ORMDL3 ABTB1 ABCB8 RABAC1 SPRYD4 SYVN1 FKBP8 RELB TRAPPC14 IFT122 SELENOH AKT2 PSENEN MB PNPO DAGLB DDOST ZFTRAF1 CHCHD5 AP1B1 EMC10 SLC52A2 BAG6
ATOSB CYP4F11 CASP9 PPP1R9B SRA1 NTPCR MAU2 TSTD1 PPP2R1A PADI3 RAB1B PLEKHH3 SLC48A1 ABHD17A SULT1A4 TANGO2 NME2 TRMT112 BORCS6 PPP4C SMARCB1 CERS2 CAPN1 GPR108 TMED4
G6PC3 KLC4 TMEM223 COQ8B CLCN7 NDUFB4 RXRA RPL37AP8 BICDL2 AGAP3 MAPK8IP1 MAP3K11 GSK3A SDF4 ABHD11 CUL7 PYCARD STEAP3 SQSTM1 TICAM1 NUDT17 FAHD2A LGALS3 SHISA4 SELENBP1
GALT GLRX5 ELP5 DHRS4L1 EXOSC4 MICOS13 ARFRP1 CTDSP1 TMEM63B PSCA PLOD3 IDH3G DISP2 TMC6 CRACR2B ITPKC PSMD8 RNF223 ARHGEF18 RPS6KA1 RHBDF2 GDF15 VASN CXXC5 B4GALNT4
CLIP3 UCP2 ZSWIM4 MAPK13 KDF1 BLOC1S4 ADRA2C CDK9 RIN1 TEF TIMM17B SPHK2 SLC12A7 GMIP PODNL1 EPS8L2 UPK3B FDXR ATP6V0C GLIS2 ZFPM1 PDZD11 MPDU1 EOLA2 TRIM16L
ACOT8 DDX56 BRSK1 ADGRE5 GADD45B LRTOMT SLC2A6 THAP3 PDGFB DMPK ABCG1 SLC12A9 CDK5 TOM1L2 CYB5R3 SLC52A1 SUOX ZBTB7B PCBP1 MAST3 NR1D1 PIAS3 UCKL1 GLMP AQP3
CTSA TRAPPC2 SERHL2 GSN MYL6 APLP1 ALG1 AAR2 GFER PGAP6 PLK3 SCNN1A CHID1 GSTT1 SMIM10L2B OAZ1 ARFIP2 SERF2 PLIN3 HRAS FZR1 ARL8A CLDN3 RPS28 ERF
RPS27L SYTL1 BRD3OS CARD19 RUSF1 P4HB BCAM ACTN4 CERS4 CSTB LOXL2 MPI SCAND1 EEIG1 POLR2J COA3 ATOX1 KEAP1 CYGB RASAL1 SUMF2 MEF2B P3H4 SLC25A45 CHMP4BP1
PGLYRP2 TCF25 TSPAN1 HOMER3 JUNB FEM1A FHIP2B BMP1 CITED4 GM2A GAA FOS PCGF2 CAPG FADS3 NCKAP5L IER5L AHCY MED19 ELK1 PEDS1 PRDX2 ARF1 FBXO44 WDR13
BCL7B LRRC47 TINF2 TECPR1 CD63 NTHL1 TMED3 ACTR1A PHF23 COPS7A DOCK6 TMEM125 UNC93B1 ANKRD13D SH3GLB2 FBXL16 SCAMP3 TAPBPL LIF SMIM29 KLC2 ATP6V0B DBN1 SKIC2 NME3
GPAA1 STKLD1 KCNF1 SH3BGRL3 SYMPK TMEM11 NOTCH3 RAP2B TMEM40 SUPT4H1 SLC25A42 GRK2 BIK CYSRT1 NIT1 PLA2G15 DBNDD1 TST VASP CCDC71 TPRG1L TPTEP2-CSNK1E SLC75A1 S100A2 CYP4F12
NCDN TMEM259 POLR1H MYL6B AVPI1 METRNL UBE2L6 PDGFA PXN SLC12A4 PGPEP1 ZNF784 TRIM41 UBE2J2 ZBTB4 HAX1 PRDX4 PPP1R35 ETS2 HSH2D TSPAN9 MAP3K10 CYB561D1 TMEM9 DDIT4
FAM174C CD81 AMIGO3 XKR8 PCIF1 ZNF408 IFITM10 MRTFA ZNF524 NKIRAS2 MRI1 APOE DNAJC30 TRADD ARHGEF16 TPGS1 MBOAT7 LSR TOM1 ADGRG1 SEZ6L2 SUSD2 ARPC4 FRMPD2 F8A2
MRPS26 KLK6 AP1M2 TAPBP BSDC1 CRABP2 NDUFA2 FLOT1 COX6B1 SYNGR2 SMIM5 TPD52L2 TMEM160 UAP1L1 AKT1S1 GDI1 GBA1 KCNN4 FBXO2 WFS1 RRAS TEPSIN PIP4P1 SEMA4C RTL8A
TBKBP1 PCED1B COMMD5 HYAL2 FAM3A YJU2B GUSB EPHA1 CYBA DNTTIP1 WBP2 VPS25 LRP5 COPS9 PIDD1 PAXX RNASEH2C ZNRD2 NDUFA11 MINDY1 TMEM175 NOP10 B3GALT4 MAP2K7 RFXANK
GRN GET4 ZDHHC8 TRAPPC2L OVOL1 GPRC5C SLC43A2 TRPT1 ARRDC2 SCRIB FLOT2 NAA38 SHB NME1-NME2 VPS9D1 STOML2 ALDH4A1 PROCR ANXA9 RAB43 PRKCSH PPP1R15A IFFO2 KRT19 PPDPF
BOLA2 RPSA ACSS1 MAST1 EXOC7 SLC7A5 XBP1 WDR81 ICAM1 MRPL41 ARFGAP1 ETFB TYSND1 KLF2 RHOD MGRN1 LAMP1 ENO1 ACAA1 USP21 SNAPIN SBNO2 DTX3 SDHAF4 UQCRQ
TMEM250 JUND SDR9C7 TMEM120A RASA4B AIFM2 DVL2 LMNA GIPC1 NAPRT MTSS2 POMGNT1 STRADA MRPS18A DRAP1 RAMP1 TFPT SULT1A1 EFCC1 SPDEF ACTB SMDT1 ARHGAP4 ACP5 L1CAM
TMPRSS2 RPS29 MORN4 FAM174B KRTCAP2 SAT2 BNIPL FOSL1 NSMCE3 EPHA2 NAA60 ASCL2 PYM1 ARRB1 GPSM1 ATP5MC2 VPS37C PRKRIP1 PYROXD2 EFNA3 RAB3D MAN1B1 BAHD1 WNT7B PIK3IP1
FBXL18 SCARB1 GNPTG MYG1 MIF PIGQ SIDT2 MICALL1 SDC3 C1QTNF6 RHBDD2 FRMD8P1 NDUFB10 DGCR6 IFI27L2 XYLT2 TSLIG3C ATP5F1EP2 MUS81 PIK3R2 B3GAT3 CEBPD MED16 CLSTN3 NACC2
PHC2 RNF181 GGT1 TXNDC17 SPATA20 SBF1 CUEDC1 TXNRD2 PLSCR3 S100A13 RASSF7 TMEM127 TAP1 SLC6A12 SLC61A1 DYRK1B BCL3 SPRYD3 GDPD5 METTL27 SMUG1 LDB1 FLVCR2 HSPB8 BCKDHA
PHF1 SYNGR1 ZNHIT2 PPP1R3F NMRAL1 FBXO6 WDR25 BAX NDUFA13 ULBP3 ZNF428 RPS6KL1 CES2 PHYKPL DCAF15 TOLLIP SERPINA3 POMT1 TSPAN31 CYB561D2 SLC38A12 LIN7B TFE3 BCL2L1 TMC4
PRR7 R3HCC1 LOXL1 CHMP1A NECTIN1 PTAFR FTL TMPRSS13 AMDHD2 P2RY6 PISD LRP1 ZER1 EPHB4 CYB5D2 BBLN TRAPPC6A CDC42BPG TENT5B PSMB10 CYBC1 EGFL7 MAGED2 SEMA6B CSNK1G2
ETNK2 TMEM222 SLC35B2 SNX21 GEMIN7 PIGT RAB5C SH3BP5L PANK4 OST4 NDUFV1 PLPP2 DPP3 TMPRSS6 RFNG PEBP1 DEGS2 RELL2 PRPH BOLA2B MAP3K12 ZDHHC7 RPLP1 IGFBP2 ILK
CSRP1 SLC35H1 SLC29A3 STK11 SCAMP2 PGF ATF6B ALOX12B MZT2B LAMTOR1 SSR2 CD151 GRINA CALCOCO1 PRAF2 AGTRAP ZBTB22 VPS18 SMIM22 CDK10 SLC38A7 MAFB BYSL NTN1 TMEM179B
ARAF COX7A2P2 TACSTD2 PPP2R5B OPA3 SERTAD1 MUL1 STX5 PCSK1N CRTC1 NAB2 TRIM26 IRX5 ULBP2 ST14 RNASET2 UPK2 MAP2K3 RASD1 FOSL2 MOB3A KRT17 EDEM2 SMPD2 SFN
GLTP ATG13 ALG1L2 EDC3 PYCR2 HPCAL1 SPINT2 ATP5MJ CALHM2 FKBP2 OCEL1 UBE2M SERPINH1 UQCR11 OBSL1 AP2S1 MIER2 ACHE PKP3 IVD CLCF1 KDELR1 CIB1 IFITM1 CDSN
NAXE TIMM22 KIAA2013 C2CD2L GABARAP PINK1 DNASE1L1 ABTB2 OVCA2 SNX11 DALRD3 PARD6A GMEB2 ATP2A3 TMEM141 EMD SSBP4 CNPY3 GRB7 STAT6 COPZ1 KRT80 ZNF282 KLRG2 PYGO2
CRLF1 PPCDC ELOB RNF40 ACO2 BHLHE40 CRELD1 CHST12 SIRT2 RBM42 MAPK8IP2 POR TJP3 LFNG BSG ATRAID DBNL LMAN2 GAPDH COX7C TKFC CHMP6 SYNE4 DDRGK1 TRIB3
VWA7 FOSB LDLRAP1 POLL LAGE3 SEMA3B SESN2 BACE1 TLE2 URM1 FRAT2 SH2B1 TIMP3 MZT2A TAF10 ZNF579 DAPK3 FST NUTF2 RAB1C FBLIM1 AGPAT2 TNFRSF10D HDAC11 VPS37D
TACO1 CD99 TFF3 KSR1 ERBB2 RNF187 HCFC1R1 BSCL2 FIBCD1 IPO13 S100A16 TMEM258 SURF1 RBM14 RALGDS DUSP1 ARHGEF1 DDR1 GAS6 HMGCL NPDC1 SPATA2L TIMM13 RPL36 RAP1GAP
PML COA4 RHPN1 MPV17L2 CCDC120 BCAP31 RHOB LZTS2 CNPY2 UBXN6 BTG2 UBL7 TBC1D17 TBC1D25 BAK1 ZMAT5 DPH1 ACP2 RETREG2 ISG15 CORO1B ENTPD8 WDR83OS PDK2 ATP5MF
AEN DDB2 SHISA5 DPF2 CASTOR2 FLAD1 MIDN CD276 RAB24 NADSYN1 NPAS1 TINCR NIPSNAP1 AIP TMUB1 PQBP1 TRIM16 PADI2 TBCC PI4K2A SCNN1B ACSS2 HILPDA DPM3 FBXW5
HGS COASY TMEM205 SLC27A4 SDHC RPL18 TSC22D3 ABHD16A PPP1R37 KCTD17 OAZ2 SLC7A8 RHOV GLS2 NDUFB1 RGL2 CLPB U2AF1L4 ARF5 IGFBP4 KRT83 ADIPOR1 INTS15 NDUFA7 CCDC57
SIL1 RBM14-RBM4 TMEM150A SULT1A3 DPP7 AK1 PRR13 APH1B SARDH ITM2C STK16 MCOLN1 ISG20 NME4 FRMPD2B RPS6KB2 CYSTM1 PTGES2 ZNF467 GGT7 DMTN CACTIN POLR2F BARX2 INO80B
CYB5R1 PSMC4 SDC4 DNPEP UPF1 COQ4 ADCY6 GPX3 FAM110A PPP1R11 RND1 HS1BP3 H1-2 DTX2 PACSIN3 TNIP1 IQANK1 MEF2D GSTK1 TNFRSF10B BRI3 TOP3B FAM89B SUSD6 MED29
TGFB1 ARID3A FHL2 GRHL3 PPP1R13L HEBP2 GGTLC3 KCTD13 NT5C TMEM184B TP53INP2 SERTAD3 ATP5ME CAPN5 H2AC19 RELA OTUB1 KDM6B INPP5K TMEM63A IER2 UBALD1 VPS28 ZNF335 RIPOR1
PAQR7 NME2P1 RTL5 MTX1 SDF2L1 DHRS4 CRABP1 MAF1 RARG PRDX5 DDTL PKM SYNGR3 P4HTM TNFSF13 SREBF1 LRRC24 RING1 TAF6L CEL NDUFAF8 TNFSF12-TNFSF13 P2RY2 MRPL43 GRWD1
RAB25 ARSA REX1BD DPP9 PRRT3 CDIPT MAP2K2 KCNMB4 PRRG2 BOK MRPL52 TRAPPC5 SCYL1 PRR36 PSMB4 FLNA P4HA2 KDM4B FHIP1B RTL8C PLEKHB1 PRCC PCGF1 PLD6 ADAP1
AKR7A3 DNAJB2 PWWP2B SEMA7A MISP KCTD11 CASKIN2 BORCS8-MEF2B EHMT2 ZNF710 HIGD2B MTFR1L CALML5 RGS16 SPSB3 TUSC2 H2AC18 IGSF8 TAX1BP3 ZNHIT1 FSTL4 ADRM1 NIBAN2 ZNF512B BAG3
RNF123 SLC16A3 SLC4A2 ING4 NINJ1 ITGA3 DECR2 CKMT1B ARF3 PLAU CMBL ATP5MGL NUDT16L1 DUSP4 MXD4 SDR39U1 UBALD2 RABGGTA AURKAIP1 GPR87 PNPLA2 CIAO2B NDUFB11 OS9 UQCRC1
RAB40C IL4R GSS MGST3 COX7A2 VPS72 PCBP4 CLDN9 ID1 MYH14 TUFM AP1S1 INHA G6PD NUDT14 GRAMD1A GNB2 GPRC5A MRPL28 P2RX2 ALKBH6 MRPL38 WDR45 RNF215 F8A1
DAD1 MRPS18B AP2M1 RXRB MAN2B1 FTH1 PSMB3 NHP2 PMF1 NHERF1 FDX2 SSC4D EML2 NFKBIA RILP RBBP8NL NDRG4 DGUOK PTPRU ENDOG LDHD TEAD3 PTRH1 MUC3A CDC34
NFKB2 DHRS4L2 MVP GHDC KCNK15 PIM3 DUSP3 PPIB PROM2 ELMO3 RNF167 FOXO6 HSD17B10 LRRC41 ZNF205 CAMTA2 OTUD5 TSPAN17 DMAP1 ATG4B SNX17 GRAMD4 SHC1 ERGIC3 DGCR6L
MARK4 GET3 RIPK4 ABCF3 MPV17 SLC66A1 CSNK1D MDK ARHGAP45 FAM50A IER3 CST3 HS6ST1 RGS19 TMED9 YDJC SPPL2B TMEM229B NME1 SURF2 ARVCF SIRT7 E4F1 GATA2 PTRHD1
DBP CCN5 LRPAP1 PLD3 ELAPOR1 ATP6V1F ST3GAL4 PRKD2 FAAP20 NENF ATG4D TUBB6 CAPN10 IRF1 BST2 CIC COQ8A IRF7 BLOC1S1 KRT15 SSR4 LMCD1 TMEM54 CLN3 KHNYN
SHFL SERHL DMKN CHMP4B GGTLC2 GDPD3 TBX2 HID1 SLC39A13 PHPT1 LRFN4 ARMC7 LRP10 DEF8 WBP1 POFUT2 COX4I1 NUCB1 SLC22A17 DOK7 GMPPA ERP29 AKR7L RPUSD3 RTN2
ABHD4 ATP8B2 RPS11 CERCAM CYC1 TRAF7 CRB3 CLDN4 MROH1 TMED1 ALDOA ESRRA RHOC YIF1B DUSP8 FAHD2B HDAC5 PARP10 ZNF687 ATP5MG ATP6V0D1 P2RX4 PHLDB3 APRT ACKR2
TSKU H2AC20 MAPK3 KIAA0513 GATD3 BCKDK SELENOM TXN2 STAP2 AMZ1 SLX9 ATP13A2 DNAJC5 ACTA2 KMT5C PSAP SMOX GGT2P DDA1 RHBDF1 EGLN2 CITED2 VPS51 ROGDI HES2
BAIAP3 TCEA3 S100A14 B3GALT6 SIRT6 NECTIN4 EVA1B TMEM208 CARS2 GTF2IRD1 UQCR10 MPG RFX5 CD2BP2 DUSP14 SAMD10 PLCD3 PTK7 SEMA3F TNFRSF10A TUT1 CCND3 TP53 GGTLC1 TMSB10
COPE COMT CYFIP2 ATF3 CSTPP1 FLYWCH1 ALKBH4 RABEP2 KIFC3 SMIM10 GNPDA1 SLC35F6 ATXN7L3 BAD UBTD1 HSF1 ZYX ARHGDIA SGSM2 CYP1A1 IRF2BP2 EHD1 DCAF11 TRIM8 DHX30
FAU NRBP1 ZFYVE28 CSK JOSD2 EOLA1 PNPLA6 IL27RA METTL22 LZTR1 CUTA EFNA1 RAB11B MKNK2 PSEN2 ULK1 PEDS1-UBE2V1 RFX1 TMEM219 ERG28 DNAJC4 PLXNB3 GPS1 TMEM134 CNPPD1
SOCS3 PAK4 JTB ELMOD3 PLEKHM2 BORCS8 RNF39 MTMR14 DDT ESPN TMEM256 PIGO HM13 MLX CRIP2 PLXND1 IQCN NDUFB2 CYTH2 COMTD1 TP53I11 TMEM101 BCAR1 TMEM265 CSNK1E
TM9SF1 NUDT22 COQ6 POLDIP3 OSGIN1 MIEF2 TSPAN4 VAMP8 ORMDL2 HECTD3 KLHDC8B COX8A ZGPAT IP6K1 PSMB6 PTPA HPS1 CTBP1 ULBP1 HDAC7 JMJD4 ISL2 PELI3 PEX11B TMUB2
PIAS4 CHMP2A LRATD1 SULT1A2 HLA-DQB2 FOXO4 NAGPA NSMF PGAP2 KCNJ11 TNFSF12 SYNGAP1 MRPL14 VAT1 SLC50A1 PPP1CA PEF1 CAMSAP3 ALKBH5 KRT18 ZNF787 POLD4 PMF1-BGLAP ASTN2 FN3K
PHLDA2 GADD45G GLUL TSPAN15 RAB5IF PRPF40B FLCN RNASEK MUC1 COX14 IFI30 CKMT1A ESRP2 TNK1 SLPI PTPN6 HSD3B7 METTL26 ZFYVE27 ALOX15 TCTA SULT2B1 CCN1 PEX16 RHOF
FRAT1 PHETA1 POLR2L RGP1 TMEM79 MSRB1 MLF2 RNH1 TOMT ASB6 SPAG7 S100A11 MAP3K14 SLC5A6 SDCBP2 XAB2 CTDNEP1 NAPA SACK1F ATP5F1E RETREG3 UROD IFITM2 NAA10 ZNF414
SIX5 TNFRSF10C CNKSR1 GUK1 SLC25A29 RPL28 IL17RE PRODH SLC26A11 ARHGEF10L AMOTL2 IDS LYPD1 IRF5 OAZ3 JMJD8 ECM1 TRUB2 NOS3 GAMT TMEM147 IRF9 ALG3 PRKAB1 ARRDC1
CKB TMEM132A DNAL4 ECH1 SLC3A2 LRRC8E MAMDC4 ALDH3B2 AKR7A2 CPTP MIEN1 MGAT4B FAM131A RAB4B NDUFA3 UQCC5 NHSL3 ACKR3 ECHS1 PSMB5 UBL5 RAB3A EIF3G METTL17 LIMK2
ZC3H12A FBRS SGSH ZFP36 BATF RPS19 RBM38 BLVRB EPN3 PXMP4 TECR USP20 LPIN3 NDUFC2 GADD45A SCN1B NGFR YIPF2 INPP5D AKIP1 ALDH16A1 AP5Z1 SHARPIN ROMO1 PPP1R16A
ANXA6 SLC60A1 STK25 F8A3 TMEM238 FRMD8 UPK3BL1 NECTIN2 AP5B1 EDF1 ERCC1 NKPD1 IFI27L1 RNF19B IL17RC PTCD1 FAAH GALNS PRR5 MOGS RPL27 PBXIP1 EIF6 PET100 LAMB2
PRKCZ KRT86 CDC42SE1 GPR137 A4GALT SACK1H ENSA RPLP2 CCDC124 TBC1D10A S100A9 BTBD19 NEU1 CDKN1A NDUFC2-KCTD14 GADD45GIP1 CLDN7 BANF1 FIS1 ABCC10 BLCAP SRF FXYD3 CTU1 OLFM2
S100A6 SRRM3 SPNS2 IMP3 BTBD2 RMND5B MRPL2 MTLN MRPL49 RTL8B IER5 CASTOR3P MAPKAPK2 DDAH2 SH3GL1 TTYH1 HDHD3 MSRB2 SPNS1 IFI27 CTNS ARHGAP27 SIGIRR RPSA2 FAM43A
FCSK LGALS3BP CDC42EP1 ZSCAN2 DNASE2 ABCD1 EDN2 ULK3 CLSTN1 CSRNP1 PLEKHN1 SLC67A1 STX1A ADA THTPA SGSM3 CTSH PIN1 POLRMT KRT16 SDSL BCO1 GYS1 CLIC1 ASPSCR1
MANBAL TIMP1 UNC13D SAMD11 SEMA4B IKBKG MAPRE3 ZNF488 PNKD ZBTB45 B9D1 PLXNB2 HAGH CLTB CLIC3 NR4A1 RBM4 CYP4F2 SEC61A1 MFGE8 RIC8A HOXC13 NAT14 RARA ACTR1B
PNKP HIGD2A TNIP2 ZDHHC11 EPS8L1 MGMT LTBR CLU CACFD1 TFF1 UBXN1 SMIM10L2A ACSF2 DUSP23 COX5B PDE4A KIF1C SPINT1 TNFRSF1A PKIG PREX1 CIAO3 PHLDA3 BBC3 MYDGF
NDUFS8 ANGPTL4 ABCC3 TSSC4 EHD2 ZG16B SMPDL3B INKA2 NOTCH1 SLC35A4 DHPS MCRIP1 TADA3 WDR18 RPL37A KAT5 ZDHHC24 FUZ RPS15 PLEC SPACDR EPHX1 YIF1A STMN3 MRPL23
AGBL5 SLC2A8 CDH3 INF2 AAMP B4GALT1 GRHPR ERCC2 ATXN7L2 ORAI2 LY6E LTBP3 SMARCD2 RET TMEM115 REPIN1 PCDH1 SERINC2 PICK1 USF2 ATG9A PREB LSM10 YBEY PTOV1
FBXL15 ISYNA1 SPACA9 UNC45A HLA-DQB1 RASA4 MRPL10 AP1M1 ADORA1 PLPPR2 PLA2G6 CUEDC2 HMOX1 CREB3 MAPK11 SOCS1 CCS HSPB1 QSOX1 DHRS7B CCDC97 BMERB1 LMTK3 ZFYVE1 MRPL54
OGFOD3 PITPNM1 MTG2 NDUFB8 HELZ2 ASL PRSS22 YIPF3 AMPD2 CA11 CBX8 CTSD AUP1 PDCD2L ELL STK40 PGLS LAMTOR4 N4BP3 DEDD2 ZNF219 HEXA DPYSL4 VPS37B KRT8
STXBP2 CSNK2B SYT12 MAP7D1 SERPINA1 SCRN2 WRAP73 RNF25 PC PLEKHA6 ZNF580 ICOSLG QPRT NQO1 CRTC2 ATP13A1 PRR14 TRIP6 UBA52 RNF208 GGT6 IFI35 MAFK CHPF TGIF1
TRAF4 LRCH4 IRF2BPL IFITM3 ZNF668 GPX4 CAPNS1 SNRNP70 DOLPP1 ATP6V0E2 RPL13 STARD10 TLE5 CLBA1 LY6D MRPL53 MOB2 NR1H2 ID3 POLR2J2 YPEL3 NHERF2 ZNF385A ARMC5 PRSS8

Gene set: PMC5323210-oncotarget-07-66003-s003.xlsx-Up 5FUVSCtrl 24hr-Gene ID
Study: PMC5323210
